# negative regulation of cell division (GO:0051782)

Organism: Caenorhabditis elegans
Source: WormEnrichr library GO Biological Process AutoRIF
Set type: genes linked to the term through PubMed papers that mention both

Genes (91):
zyg-9, cul-1, let-23, unc-75, unc-86, gld-4, smc-4, cav-2, let-60, agef-1, skp-1, dsh-2, apr-1, pie-1, F46C5.9, cdk-11.1, cki-1, let-711, gld-1, efl-1, lin-11, cdk-4, zyg-1, sem-5, cav-1,
lin-9, lin-28, lin-45, lip-1, spr-1, bkip-1, unc-101, dpy-22, dpl-1, lin-14, inx-19, rab-3, cdc-25.1, egl-19, slo-2, unc-2, ccr-4, sli-1, lin-39, rnt-1, arf-1, div-1, lon-1, wrm-1, lin-3,
mec-3, cosa-1, mpk-1, bro-1, cyd-1, skn-1, gck-1, lin-35, lin-36, ark-1, cog-1, unc-37, itr-1, wee-1.3, sys-1, lin-18, lag-2, cye-1, lin-12, fzr-1, lin-17, daf-16, mig-5, mel-26, dbl-1,
lin-23, sacy-1, egl-38, dsb-1, rsa-2, cki-2, mei-1, lin-15B, sun-1, pax-2, gld-2, dpy-27, dsb-2, twk-1, lin-29, bar-1
